# polynucleotide 5'-phosphatase activity

Organism: Homo sapiens
Source: Gene Ontology annotations
Aspect: molecular function
Evidence codes: IBA biological aspect of ancestor; IDA direct assay; IEA electronic annotation; TAS traceable author statement

Catalysis of the reaction: a 5'-phosphopolynucleotide + H2O = a polynucleotide + phosphate.

Genes annotated directly (2):
- DUSP11 (dual specificity phosphatase 11): enables, IDA PMID:10347225; IBA
- RNGTT (RNA guanylyltransferase and 5'-phosphatase): enables, TAS; IEA

Further genes annotated to more specific terms (1):
DXO

Identifier: GO:0004651
Parent terms: is a phosphatase activity
Child terms with annotated genes: mRNA 5'-diphosphatase activity (1); mRNA 5'-triphosphate monophosphatase activity (1)
